Organism: Drosophila melanogaster
Source: Alliance of Genome Resources disease annotations
Evidence codes: IEA electronic annotation

Associated genes (1):
- zfh1 (Zn finger homeodomain 1): implicated via orthology, IEA based on ZEB1 (Hsa)

Disease: posterior polymorphous corneal dystrophy 3
A posterior polymorphous corneal dystrophy that has material basis in heterozygous mutation in the ZEB1 gene on chromosome 10p11.22.
Identifier: DOID:0110857
Synonyms: PPCD3
Parent terms: is a monogenic disease; is a posterior polymorphous corneal dystrophy
